Compound: INDUSATUMAB VEDOTIN
Species: Homo sapiens
Database: DGIdb

Targets (16):
- TUBB4A (tubulin beta 4A class IVa): inhibitor; ChEMBL
- TUBB8 (tubulin beta 8 class VIII): inhibitor; ChEMBL
- GUCY2C (guanylate cyclase 2C): antibody, binder; ChEMBL, GuideToPharmacology, TTD
- TUBB (tubulin beta class I): inhibitor; ChEMBL
- TUBA3E (tubulin alpha 3e): inhibitor; ChEMBL
- TUBB2A (tubulin beta 2A class IIa): inhibitor; ChEMBL
- TUBB4B (tubulin beta 4B class IVb): inhibitor; ChEMBL
- TUBA1C (tubulin alpha 1c): inhibitor; ChEMBL
- TUBB1 (tubulin beta 1 class VI): inhibitor; ChEMBL
- TUBA1B (tubulin alpha 1b): inhibitor; ChEMBL
- TUBA1A (tubulin alpha 1a): inhibitor; ChEMBL
- TUBA3C (tubulin alpha 3c): inhibitor; ChEMBL
- TUBB3 (tubulin beta 3 class III): inhibitor; ChEMBL
- TUBB2B (tubulin beta 2B class IIb): inhibitor; ChEMBL
- TUBA4A (tubulin alpha 4a): inhibitor; ChEMBL
- TUBB6 (tubulin beta 6 class V): inhibitor; ChEMBL
